microRNA set: GO0030345 structural constituent of tooth enamel
Species: Homo sapiens
Database: miEAA, miRWalk GO mature

microRNAs (4):
hsa-miR-148a-3p hsa-miR-320a-3p hsa-miR-330-5p hsa-miR-335-5p
